microRNA set: Proanthocyanin
Species: Mus musculus
Database: miEAA, SM2miR mature

microRNAs (25):
- mmu-miR-374b-5p
- mmu-miR-374b-3p
- mmu-miR-467b-3p
- mmu-miR-455-5p
- mmu-let-7c-2-3p
- mmu-miR-294-3p
- mmu-miR-146b-5p
- mmu-miR-17-5p
- mmu-miR-671-5p
- mmu-miR-542-3p
- mmu-miR-291b-3p
- mmu-miR-133a-3p
- mmu-miR-486a-5p
- mmu-miR-196a-5p
- mmu-miR-99b-5p
- mmu-miR-196b-5p
- mmu-miR-335-3p
- mmu-miR-30c-1-3p
- mmu-miR-190a-5p
- mmu-miR-7b-5p
- mmu-miR-302d-3p
- mmu-miR-324-5p
- mmu-miR-133b-3p
- mmu-miR-878-3p
- mmu-miR-669a-5p
